Transcription factor: DPF1 (double PHD fingers 1)
Species: Homo sapiens
Database: ChEA3 tissue library, lung
Content: genes co-expressed with the factor in samples of this tissue

Co-expressed genes (300):
NTNG2, PROSER3, UBE3D, RP11-350E12.5, ARK2C, RP11-329N22.2, AICDA, KLF15, ERLIN2, ANKRD34A, RBBP8P1, CRB1, STAR, GDF7, RP11-638L3.4, AC092638.2, IFNL3P1, RP5-928E24.4, LMOD2, SLITRK2, MAFA, ADAMTS18, FOXI2, GAN, AC004019.10,
GAD2, OR7E148P, RP1-296G17.3, ADPRHL1, HS3ST3B1, NOVA1, FAM110D, TBR1, RIPPLY3, UCN3, PCBD2, IBA57, ADCYAP1R1, MOBP, CRIPT, SCLY, POM121L9P, RASA4B, PPIAL4G, OR8B5P, AFF2, ZNF492, GRIA4, MIR9-1HG, FANCD2,
CTD-2062F14.2, PAK5, SKIDA1, MAS1, FOXB1, FIS1, CH507-42P11.1, SYT12, TRMT9B, MEIOC, BOD1L2, STRN3, SYCP3, AFMID, ADRB1, TMPRSS11B, RPS2P45, PAX2, AP1S3, ZNF688, KB-1980E6.2, SLC29A4P1, SRRM3, ALG14, RP11-333E13.4,
HAUS2, ZNF285, ATP8A2, RND2, AC008686.1, PMEL, CELF5, CLSPN, AC004386.4, HS3ST4, RP11-252A24.2, CFAP251, AC074141.3, ALDH1B1, DCAKD, RPL6P21, PROCA1, RP11-722G7.1, BCL10, MSX1, TCEANC, RP5-964H19.2, RPLP0P2, AQR, KRTAP4-16,
AC002310.17, CSPG5, CST8, GPR3, GOLGA2P6, SLC25A5P9, CBX1P5, OR4K5, RP11-51E20.1, IGKV3OR22-2, DUTP4, KLF8P1, MEP1AP4, AC110754.3, AC115115.4, NRBF2P4, IRGC, RP1-131F15.2, DMRTB1, EPO, RPS6P21, RP11-959F10.5, KYNUP3, RP11-558F24.2, FAM197Y9,
ABC7-42418200C9.1, DLX3, FAM171A2, RP11-527L4.9, ZNF414, CDH4, AC006987.6, ZNF705D, ACTG1P16, MICA, LCE1B, RPL29P2, CICP27, ASGR1, CASKIN1, SATB2, POU4F2, AC083899.1, DNAJB5P1, FOXD2, TECTB, SERPINE3, AC007040.11, MTND5P28, CENPUP2,
AC140725.8, CHAF1B, LMX1A, RP11-350G24.2, RP11-417L14.1, REXO1L6P, RPL23AP22, POU5F1P5, SPATA31D1, ZNF284, GJA1P1, AC002429.5, AC026369.1, TRAF6P1, PCDH8P1, CCL16, DUX4L9, TMEM41A, PXYLP1, DSTNP1, TERF2, WDR62, PURG, ZIC2, TLCD2,
FUT2, KLC2, MED15P6, RBMY2FP, SKA1, REXO1L8P, MARCHF4, VN1R87P, PROP1, RP1-142F18.2, CYP1D1P, GOLGA8S, ACTR3BP6, USP27X, IPO8P1, NF1P7, SLITRK3, GDF11, SLC25A6P1, PRR9, OR4G11P, U40455.1, OR52E3P, LLNLF-136C3.1, RP11-191L9.5,
RP11-290L1.6, SCML2, SH2D7, DPPA5, DUSP8P2, GSTA10P, CHRD, AC019178.3, RP11-333A23.2, FAM180B, LGI1, GPR45, CHRNA4, DGKI, GABRA1, AC008694.3, RP5-837O21.2, CRX, RP11-628J14.1, HOXC8, E2F7, GJA3, H2AX, TEX2, POU3F3,
CORIN, DUSP8P1, THAP12P6, DLX6, OPRK1, GCM1, NPFFR1, MEIOSIN, TMEM252, RP11-54D18.2, GRID2, RPS26P47, NPB, CDH13, TGM6, TNRC18P3, AF165138.7, ZIC1, HINT3, UCP3, RAB26, EXOSC6, GPR63, LRP12, SLC25A48,
STK32B, AC013470.8, SLC22A7, NLRP4, PHACTR4, SENP2, GARIN1B, CDKL1, CNGB1, KCNS2, FKBP9P1, CACNG3, PEAK3, NKAP, RUNDC3B, TCEANC2, MDGA2, ZNF66, RP4-791K14.2, RP11-15K19.2, ORC1, RP11-1223D19.5, NF2, UHRF1, GDF5-AS1,
LILRA5, CTC-479C5.12, JAKMIP2, BSN, PSPN, KCTD16, FOXD1, ZNF286B, GSTO2, FBF1, RLIMP2, FOXG1, CPEB1, PRAMEF33, ANKRD20A9P, GAPDHP52, CCDC179, SALL4, SMG9, RGS20, RP11-321N4.5, FAM181B, NT5DC3, SRARP, TRDN
